cellular response to oxygen-containing compound
Homo sapiens, Harmonizome dataset GO Biological Process Annotations 2023

Any process that results in a change in state or activity of a cell (in terms of movement, secretion, enzyme production, gene expression, etc.) as a result of an oxygen-containing compound stimulus. (Gene Ontology, GO_1901701)

Link: http://amigo.geneontology.org/amigo/term/GO_1901701
Set type: biological process
Association: gene-biological process associations from curated gene annotations
Measurement: association by literature curation

Genes (407):
AANAT, ABCB4, ABL2, ACER1, ACOD1, ACTB, ADAM9, ADCY1, ADCY6, ADCY7, ADCY8, ADD1, ADGRV1, AGAP3, AHR, AKAP6, AKAP9, AKR1C3, AKT1, ALOX15, ALOX5AP, ANKRD1, AOC1, AQP1, AQP8,
AQP9, ATM, ATP2B4, AXL, BCL10, BRAF, BRINP3, CACNA1A, CACNA1H, CACTIN, CAMK2D, CAMKK2, CAPN2, CAPN3, CARD16, CARD17P, CASP1, CASP7, CCDC62, CCL2, CCR5, CD14, CD180, CD274, CD68,
CD80, CD86, CDC73, CDH1, CDK2, CDKN1B, CDKN2AIP, CFTR, CHMP5, CHP2, CHUK, CIB2, CLIC4, CLU, CPEB1, CPEB3, CPEB4, CPNE1, CPNE2, CPNE3, CPNE4, CPNE5, CPNE6, CPNE7, CPNE8,
CPNE9, CREB1, CRHBP, CRYGD, CTR9, CTSG, CX3CR1, CXCL1, CXCL10, CXCL11, CXCL13, CXCL2, CXCL3, CXCL5, CXCL6, CXCL8, CXCL9, CYP11B1, CYP11B2, DAB2IP, DAPK1, DEFA1, DEFA3, DEFA4, DEFA5,
DEFA6, DEFB124, DHX36, DLG2, DLG4, DMTN, DPEP1, DRD1, DRD5, ECT2, EGFR, EGR1, EHHADH, EPHA3, ERCC6L2, ESR1, EZR, FER, FES, FFAR2, FFAR3, FOLR1, FOS, FOXO1, FZD10,
FZD4, FZD7, GBP2, GBP3, GDF1, GFI1, GIT1, GLRA1, GLRA2, GNB1, GNG2, GPBAR1, GPER1, GPLD1, GSK3B, GSTP1, GUCA1A, GUCY1B1, H2AZ1, HCN1, HCN2, HCN3, HCN4, HMGB1, HMGB2,
HSP90B1, HTRA2, IGFBP5, IL10, IL1A, IL1B, IL36A, IL36B, IL36G, IL36RN, IL37, IL38, IL6, INPP5K, INSIG1, IP6K2, IPO5, IQGAP1, IRGM, IRS1, ITPKA, ITPKB, ITPKC, JUN, KAT5,
KCNC2, KCNE1, KCNH1, KCNK4, KCNQ1, LAMTOR1, LAMTOR2, LAMTOR3, LAMTOR4, LAMTOR5, LARS1, LCE1D, LCOR, LCP1, LDOC1, LGMN, LILRB1, LILRB2, LTK, LY96, LYN, MAPK1, MAPK14, MAPK3, MAPK8,
MAPK9, MAPT, MCOLN1, MEF2A, MEF2C, MEIOSIN, MIMS2, MMP3, MMP9, MPV17, MPV17L, MPV17L2, MT3, MTOR, MTR, MYD88, MYOD1, MYOG, NCF1, NCOA3, NDUFA13, NEK7, NEURL1, NEUROD2, NFKB1,
NFKBIB, NFKBIL1, NLGN1, NLRP3, NLRP7, NOD2, NR1D1, NR1H3, NR1H4, NR4A3, NRIP1, NSMF, NUGGC, OR51E2, P2RX3, P2RX4, P2RX7, P2RY1, P2RY11, P2RY12, P2RY2, P2RY4, P2RY6, PABPN1, PAX2,
PDCD1LG2, PDCD4, PDE2A, PDE3A, PDE4B, PDGFB, PDGFRA, PDK2, PDK3, PDK4, PDXP, PEX10, PEX12, PEX13, PEX14, PEX2, PEX5, PF4, PF4V1, PID1, PKD2, PLAA, PLCG2, POU4F1, POU4F2,
PPBP, PPIF, PPM1E, PRDX3, PRDX5, PRKAA1, PRKAA2, PRKCD, PRKD1, PTK2B, PTK6, PTK7, PTPRK, PXN, PYCARD, RAMP3, RAP1A, RAP1B, RAP1BL, RAPGEF1, RAPGEF2, RAPGEF3, RARA, RASA4, RASGRP2,
RELA, RET, RHOA, ROCK2, ROMO1, RORA, RORB, RORC, RPS3, RPTOR, RRAGA, RRAGB, RRAGC, RRAGD, RUVBL2, RYR1, RYR3, SBNO2, SCN5A, SELENOS, SERPINE1, SESN2, SETX, SFRP1, SH3BP4,
SHMT1, SHPK, SIRPA, SLC12A2, SLC13A2, SLC13A5, SLC25A24, SLC26A3, SLC26A6, SLC38A9, SLC5A5, SLIT2, SMPD1, SNW1, SOX9, SPAAR, SQSTM1, SSH1, SSTR1, SSTR2, STRA8, SYT1, SYT10, SYT11, SYT13,
SYT15, SYT17, SYT2, SYT3, SYT4, SYT5, SYT6, SYT7, SYT8, SYT9, TAF1, TBX1, TESC, TGM2, TICAM1, TICAM2, TIRAP, TLR2, TLR4, TNFAIP3, TNFRSF1B, TNFSF4, TNIP1, TNIP2, TNIP3,
TPM1, TRAF6, TRIM41, TRPV1, TSHR, TWF2, UCP1, UPF1, UXT, VCP, VIM, WNT10B, WNT11, WNT2, WNT3, WNT3A, WNT5A, WNT5B, WNT6, WNT7B, WNT8B, WNT9A, WNT9B, WT1, XBP1,
ZC3H12A, ZFAND1, ZFP36, ZFP36L1, ZNF16, ZNF35, ZNF703
